# ISTRADEFYLLINE

Organism: Homo sapiens
Source: Probes & Drugs

Targets (9):
- PDE4A (phosphodiesterase 4A): biochemical pActivity 5.56
- MAOB (monoamine oxidase B): biochemical pActivity 7.57
- CYP2C9 (cytochrome P450 family 2 subfamily C member 9): biochemical pActivity 4.89
- ADORA2A (adenosine A2a receptor): antagonist; biochemical pActivity 7.48; cellular pActivity 7.23; drug target
- ADORA2B (adenosine A2b receptor): antagonist; biochemical pActivity 5.0
- HTR1A (5-hydroxytryptamine receptor 1A): biochemical pActivity 4.98
- PDE4D (phosphodiesterase 4D): biochemical pActivity 5.75
- ADORA3 (adenosine A3 receptor): antagonist; biochemical pActivity 5.35; cellular pActivity 5.35
- ADORA1 (adenosine A1 receptor): antagonist; biochemical pActivity 6.08; cellular pActivity 5.62
